DG(18:1n9/0:0/18:4n3)
Homo sapiens, Harmonizome dataset HMDB Metabolites of Enzymes

Link: http://www.hmdb.ca/metabolites/HMDB56211
Set type: metabolite
Association: protein-metabolite associations by manual literature curation
Measurement: association by literature curation

Genes (108):
AGK, AKAP13, ARAF, ARHGAP29, ARHGAP45, ARHGEF2, ARHGEF28, AWAT1, AWAT2, BRAF, CDC42BPA, CDC42BPB, CDC42BPG, CDIPT, CDS1, CDS2, CEL, CHPT1, CIT, DAGLA, DAGLB, DEF8, DGAT1, DGAT2, DGAT2L6,
DGKA, DGKB, DGKD, DGKE, DGKG, DGKH, DGKI, DGKK, DGKQ, GAL3ST1, GMIP, KSR1, KSR2, LIPC, LIPE, LIPF, LIPG, LPL, MOGAT1, MOGAT2, MOGAT3, MYO9B, PCYT1A, PGS1, PITPNM1,
PLCB1, PLCB2, PLCB3, PLCB4, PLCD1, PLCD3, PLCD4, PLCE1, PLCG1, PLCG2, PLCH1, PLCH2, PLCZ1, PLEKHM1, PLEKHM3, PLPP1, PLPP2, PLPP3, PNLIP, PNLIPRP1, PNLIPRP2, PNLIPRP3, PNPLA2, PNPLA3, PNPLA4,
PRKCA, PRKCB, PRKCD, PRKCE, PRKCG, PRKCH, PRKCI, PRKCQ, PRKCZ, PRKD1, PRKD2, PRKD3, RAF1, RAPGEF2, RASGRP1, RASGRP2, RASGRP4, RASSF1, ROCK1, ROCK2, SGMS1, SGMS2, SLC27A1, STAC3, TNS2,
TRPC3, TRPC6, TRPC7, UNC13A, UNC13B, UNC13C, VAV2, VAV3
